ANO6 (Homo sapiens): relations recorded in curated interaction databases

ANO6 interacts with ADGRG5 (IntAct/BioGRID) [PMID 28514442, 33961781]; ANAPC1 (IntAct/BioGRID) [PMID 28514442, 33961781]; ANAPC4 (IntAct/BioGRID) [PMID 28514442, 33961781]; ANAPC5 (IntAct/BioGRID) [PMID 28514442, 33961781]; ANK1 (BioGRID) [PMID 33961781]; ANO4 (BioGRID) [PMID 33961781]; ANPEP (BioGRID) [PMID 34709727]; ARF4 (BioGRID) [PMID 35844135]; ARF6 (BioGRID) [PMID 34079125]; ARL1 (BioGRID) [PMID 35844135]; ATP2A1 (BioGRID) [PMID 34079125]; BCAP31 (BioGRID) [PMID 34079125]; BCL2L1 (BioGRID) [PMID 33961781]; C3orf52 (BioGRID) [PMID 33961781]; CA9 (BioGRID) [PMID 28692057]; CANX (IntAct/BioGRID) [PMID 29568061, 35271311]; CD81 (IntAct) [PMID 32900848]; CDC16 (IntAct/BioGRID) [PMID 28514442, 33961781]; CDC23 (IntAct/BioGRID) [PMID 28514442, 33961781]; CDC26 (IntAct/BioGRID) [PMID 28514442]; CDC27 (IntAct/BioGRID) [PMID 28514442, 33961781]; CDC42 (BioGRID) [PMID 31871319]; CFTR (IntAct) [PMID 36012204]; CHRNA10 (BioGRID) [PMID 33961781]; CHRNB2 (BioGRID) [PMID 33961781].
ANO6 interacts with CHRNB4 (BioGRID) [PMID 33961781]; CKAP4 (BioGRID) [PMID 34079125]; CLEC4D (BioGRID) [PMID 34709727]; CLEC4E (BioGRID) [PMID 33961781, 34709727]; CLGN (BioGRID) [PMID 33961781]; DERL1 (BioGRID) [PMID 34079125]; DLK1 (IntAct/BioGRID) [PMID 26186194, 28514442, 33961781]; DNAJC1 (BioGRID) [PMID 33957083]; DNAJC25 (BioGRID) [PMID 33957083]; ELAVL1 (BioGRID) [PMID 19322201]; EMD (BioGRID) [PMID 34079125]; ENTREP1 (IntAct/BioGRID) [PMID 26186194, 28514442, 33961781]; ERGIC1 (BioGRID) [PMID 34079125]; FBXO2 (BioGRID) [PMID 33961781]; GJA1 (BioGRID) [PMID 34079125]; GJD3 (BioGRID) [PMID 34079125]; GPR21 (IntAct/BioGRID) [PMID 28514442, 33961781]; HSD17B11 (BioGRID) [PMID 34079125]; HSD3B7 (BioGRID) [PMID 34079125]; HSPA8 (BioGRID) [PMID 32687490]; KCNMB3 (BioGRID) [PMID 33961781]; KRAS (BioGRID) [PMID 30639242, 34079125]; KRTCAP2 (BioGRID) [PMID 33961781]; LAMP2 (BioGRID) [PMID 34079125]; LAMP3 (BioGRID) [PMID 34079125].
ANO6 interacts with LEMD2 (IntAct/BioGRID) [PMID 28514442, 33961781]; LGALS8 (IntAct/BioGRID) [PMID 26186194, 28514442, 33961781]; LGALS9 (BioGRID) [PMID 33961781]; LGALS9B (BioGRID) [PMID 33961781]; LGALS9C (IntAct/BioGRID) [PMID 26186194, 28514442, 33961781]; LMAN2L (IntAct/BioGRID) [PMID 28514442, 33961781]; LRRC59 (BioGRID) [PMID 34079125]; LRRC8B (IntAct/BioGRID) [PMID 28514442, 33961781]; MAPT (IntAct) [PMID 35063084]; MARCHF4 (BioGRID) [PMID 33961781]; MARCKS (BioGRID) [PMID 34079125]; MIA2 (IntAct/BioGRID) [PMID 28514442, 33961781]; MIA3 (IntAct/BioGRID) [PMID 28514442, 33961781]; NKAIN1 (BioGRID) [PMID 33961781]; OR10H1 (BioGRID) [PMID 33961781]; OR10H2 (BioGRID) [PMID 33961781]; OR1D4 (BioGRID) [PMID 33961781]; OTULINL (BioGRID) [PMID 31056421]; PDE2A (BioGRID) [PMID 33087821]; PIGH (BioGRID) [PMID 33961781]; POPDC2 (BioGRID) [PMID 26186194, 33961781]; PREB (IntAct/BioGRID) [PMID 28514442]; PXMP2 (BioGRID) [PMID 34079125]; RAB11A (BioGRID) [PMID 34079125]; RAB2A (BioGRID) [PMID 34079125].
ANO6 interacts with RAB35 (BioGRID) [PMID 34079125]; RAB4A (BioGRID) [PMID 34079125]; RAB5C (BioGRID) [PMID 34079125]; RAB7A (BioGRID) [PMID 34432599]; RAB9A (BioGRID) [PMID 34079125]; RAC1 (BioGRID) [PMID 31871319]; RAC2 (BioGRID) [PMID 31871319]; RHOA (BioGRID) [PMID 31871319]; RHOB (BioGRID) [PMID 31871319, 34079125]; RHOC (BioGRID) [PMID 31871319]; RHOD (BioGRID) [PMID 31871319]; RHOF (BioGRID) [PMID 31871319]; RHOG (BioGRID) [PMID 31871319]; RNF133 (BioGRID) [PMID 33961781]; RPN1 (BioGRID) [PMID 32788342, 34079125]; RPN2 (BioGRID) [PMID 34079125]; S1PR4 (BioGRID) [PMID 33961781]; SAR1A (BioGRID) [PMID 35844135]; SAR1B (BioGRID) [PMID 35844135]; SEC61B (BioGRID) [PMID 32788342, 34079125]; SEC62 (BioGRID) [PMID 34079125]; SIDT2 (BioGRID) [PMID 33961781]; SLC51A (IntAct/BioGRID) [PMID 28514442, 33961781]; SMIM5 (BioGRID) [PMID 33961781]; SNX27 (BioGRID) [PMID 34315543].
ANO6 interacts with SSR1 (BioGRID) [PMID 34079125]; ST7 (BioGRID) [PMID 29395067]; STX4 (BioGRID) [PMID 34079125]; STX7 (BioGRID) [PMID 34079125]; SYNGR1 (BioGRID) [PMID 33961781]; TAS1R2 (BioGRID) [PMID 33961781]; TCTN2 (IntAct/BioGRID) [PMID 26638075]; TCTN3 (IntAct/BioGRID) [PMID 26638075]; TGOLN2 (BioGRID) [PMID 35696571]; TMC4 (BioGRID) [PMID 33961781]; TMEM17 (IntAct/BioGRID) [PMID 26638075]; TMEM216 (IntAct/BioGRID) [PMID 26638075]; TMPRSS11B (BioGRID) [PMID 34709727]; TMPRSS2 (BioGRID) [PMID 34709727]; TMPRSS4 (BioGRID) [PMID 34709727]; TMT1A (BioGRID) [PMID 34079125]; TNFRSF10C (BioGRID) [PMID 33961781]; TRIM67 (BioGRID) [PMID 36215168]; TTYH1 (BioGRID) [PMID 33961781]; UPK1A (IntAct/BioGRID) [PMID 28514442]; VAMP3 (BioGRID) [PMID 35271311]; VIRMA (BioGRID) [PMID 29507755]; ZNRF4 (IntAct/BioGRID) [PMID 28514442, 33961781]; ZRANB1 (BioGRID) [PMID 35944360].